Compounds and their targets, DrugCentral
Organism: Arthrospira platensis

ergotamine: Adenylate cyclase (cyaC; pIC50 4.15; unclassified)
